Wiskott-Aldrich syndrome protein (WAS)
Therapeutic Target Database, clinical trial target

Gene: WAS
Synonyms: WASp; IMD2
Function: Important for efficient actin polymerization. Possible regulator of lymphocyte and platelet function. Mediates actin filament reorganization and the formation of actin pedestals upon infection by pathogenic bacteria. In addition to its role in the cytoplasmic cytoskeleton, also promotes actin polymerization in the nucleus, thereby regulating gene transcription and repair of damaged DNA. Promotes homologous recombination (HR) repair in response to DNA damage by promoting nuclear actin polymerization, leading to drive motility of double-strand breaks (DSBs). Effector protein for Rho-type GTPases that regulates actin filament reorganization via its interaction with the Arp2/3 complex.

Drugs by highest clinical status
Phase 3: OTL-103
Phase 1/2: Hematopoietic stem cell gene therapy (modulator); WASP gene therapy (modulator)
